Organism: Mus musculus
Source: miEAA, GO Annotations indirect mature

microRNAs (8):
- mmu-miR-871-5p
- mmu-miR-181a-5p
- mmu-miR-340-5p
- mmu-miR-883b-3p
- mmu-miR-34b-5p
- mmu-miR-883a-3p
- mmu-let-7b-5p
- mmu-miR-149-5p

microRNA set: response to hepatocyte growth factor (GO:0035728)
